Organism: Rattus norvegicus
Source: miEAA, miRWalk GO mature

microRNAs (1):
- rno-miR-21-5p

microRNA set: GO0008624 induction of apoptosis by extracellular signals
